Organism: Homo sapiens
Source: miEAA, GO Annotations indirect mature

microRNAs (257):
hsa-miR-335-3p, hsa-miR-5190, hsa-miR-181d-5p, hsa-miR-4458, hsa-miR-1267, hsa-miR-128-3p, hsa-miR-562, hsa-miR-1228-3p, hsa-miR-7852-3p, hsa-miR-508-5p, hsa-miR-1976, hsa-miR-890, hsa-miR-3187-5p, hsa-miR-101-3p, hsa-let-7f-5p, hsa-miR-4753-3p, hsa-miR-1200, hsa-miR-548g-3p, hsa-miR-4500, hsa-miR-6883-5p, hsa-miR-2114-3p, hsa-miR-548az-3p, hsa-miR-375-3p, hsa-miR-1292-3p, hsa-miR-4756-5p,
hsa-miR-196a-3p, hsa-miR-612, hsa-miR-5692b, hsa-miR-3664-5p, hsa-miR-6785-5p, hsa-miR-4297, hsa-miR-1285-3p, hsa-miR-3689c, hsa-miR-4709-3p, hsa-let-7c-5p, hsa-miR-6852-5p, hsa-miR-498-5p, hsa-miR-6849-3p, hsa-miR-372-5p, hsa-let-7i-5p, hsa-miR-4793-3p, hsa-miR-4768-5p, hsa-miR-6720-5p, hsa-miR-887-5p, hsa-miR-5589-3p, hsa-miR-506-3p, hsa-miR-4441, hsa-miR-766-3p, hsa-miR-208b-5p, hsa-miR-5000-3p,
hsa-miR-6073, hsa-miR-373-5p, hsa-miR-6869-5p, hsa-miR-582-5p, hsa-miR-6755-3p, hsa-miR-6514-5p, hsa-miR-6512-3p, hsa-miR-6833-3p, hsa-miR-5189-5p, hsa-miR-1289, hsa-let-7b-5p, hsa-miR-485-5p, hsa-miR-5582-3p, hsa-miR-6083, hsa-miR-4739, hsa-miR-5000-5p, hsa-miR-129-5p, hsa-miR-30a-3p, hsa-miR-144-3p, hsa-miR-1343-3p, hsa-miR-516a-3p, hsa-miR-30d-3p, hsa-miR-3074-5p, hsa-miR-548an, hsa-miR-3667-3p,
hsa-miR-371a-5p, hsa-miR-558, hsa-miR-4704-3p, hsa-miR-1273h-5p, hsa-miR-6748-3p, hsa-miR-96-5p, hsa-miR-8070, hsa-miR-186-5p, hsa-miR-5586-3p, hsa-miR-3689a-3p, hsa-miR-4266, hsa-miR-33a-3p, hsa-miR-182-5p, hsa-miR-24-3p, hsa-miR-7162-5p, hsa-miR-193b-5p, hsa-miR-4781-5p, hsa-miR-7106-5p, hsa-miR-98-5p, hsa-miR-2355-5p, hsa-miR-5581-5p, hsa-miR-1321, hsa-miR-6823-3p, hsa-miR-198, hsa-miR-548at-5p,
hsa-miR-6868-3p, hsa-miR-3185, hsa-let-7e-5p, hsa-miR-548a-3p, hsa-miR-8061, hsa-miR-103a-2-5p, hsa-miR-216a-3p, hsa-miR-4309, hsa-miR-100-3p, hsa-miR-4695-5p, hsa-miR-8082, hsa-miR-942-3p, hsa-miR-7977, hsa-miR-3910, hsa-miR-6792-3p, hsa-miR-423-5p, hsa-miR-6884-5p, hsa-miR-3160-3p, hsa-miR-6894-5p, hsa-miR-759, hsa-miR-4252, hsa-miR-181a-5p, hsa-miR-548e-3p, hsa-miR-3157-5p, hsa-miR-548av-3p,
hsa-miR-6732-5p, hsa-miR-516b-3p, hsa-miR-382-5p, hsa-miR-1277-5p, hsa-miR-3198, hsa-miR-4436a, hsa-miR-142-3p, hsa-miR-125b-5p, hsa-miR-661, hsa-miR-3174, hsa-miR-6809-3p, hsa-miR-6794-3p, hsa-miR-6807-5p, hsa-miR-6734-3p, hsa-miR-4445-5p, hsa-miR-6742-3p, hsa-miR-495-5p, hsa-miR-4270, hsa-miR-665, hsa-miR-181b-5p, hsa-miR-4279, hsa-miR-4797-5p, hsa-miR-4324, hsa-miR-624-3p, hsa-miR-6780a-5p,
hsa-miR-6747-3p, hsa-miR-7162-3p, hsa-miR-671-5p, hsa-miR-5692c, hsa-miR-3944-5p, hsa-miR-6799-5p, hsa-miR-6507-5p, hsa-miR-7113-5p, hsa-miR-1225-3p, hsa-miR-581, hsa-miR-30c-1-3p, hsa-miR-7703, hsa-miR-6837-5p, hsa-miR-6749-3p, hsa-miR-3135a, hsa-miR-3182, hsa-miR-30c-5p, hsa-miR-1304-3p, hsa-miR-4534, hsa-let-7g-5p, hsa-miR-30c-2-3p, hsa-miR-4717-3p, hsa-miR-4478, hsa-miR-5699-3p, hsa-miR-4685-5p,
hsa-miR-3686, hsa-miR-181c-5p, hsa-miR-6752-3p, hsa-miR-3929, hsa-miR-6793-3p, hsa-miR-6727-3p, hsa-miR-3681-3p, hsa-miR-3614-3p, hsa-miR-3977, hsa-miR-4284, hsa-miR-6788-5p, hsa-miR-4779, hsa-miR-4760-5p, hsa-miR-4722-3p, hsa-miR-6504-3p, hsa-miR-616-5p, hsa-miR-548f-3p, hsa-miR-7113-3p, hsa-miR-656-3p, hsa-miR-124-3p, hsa-miR-145-3p, hsa-miR-1271-5p, hsa-miR-30e-5p, hsa-miR-6840-3p, hsa-miR-4778-5p,
hsa-miR-4691-5p, hsa-miR-30a-5p, hsa-miR-4504, hsa-miR-202-3p, hsa-miR-367-5p, hsa-miR-30b-5p, hsa-miR-4421, hsa-miR-183-5p, hsa-miR-208a-5p, hsa-miR-3912-5p, hsa-miR-6088, hsa-miR-4728-5p, hsa-miR-23a-5p, hsa-miR-548ar-3p, hsa-miR-4770, hsa-miR-3674, hsa-miR-7160-5p, hsa-miR-651-5p, hsa-miR-6832-3p, hsa-miR-30d-5p, hsa-miR-421, hsa-miR-921, hsa-miR-8055, hsa-miR-342-3p, hsa-miR-6756-3p,
hsa-miR-30b-3p, hsa-miR-383-3p, hsa-miR-6779-5p, hsa-miR-6754-5p, hsa-miR-149-3p, hsa-miR-6829-3p, hsa-miR-6791-3p, hsa-miR-27a-3p, hsa-miR-376a-5p, hsa-miR-4487, hsa-miR-4639-3p, hsa-miR-3140-3p, hsa-miR-4708-5p, hsa-miR-4294, hsa-miR-939-3p, hsa-miR-4433a-3p, hsa-let-7d-5p, hsa-miR-30e-3p, hsa-miR-371b-5p, hsa-miR-6499-3p, hsa-miR-3689b-3p, hsa-miR-4720-3p, hsa-miR-27b-3p, hsa-miR-6783-3p, hsa-miR-544b,
hsa-miR-1233-3p, hsa-miR-23b-5p, hsa-miR-6860, hsa-miR-18a-5p, hsa-let-7a-5p, hsa-miR-143-3p, hsa-miR-3148

microRNA set: regulation of B cell differentiation (GO:0045577)
